Organism: Xenopus laevis
Source: Gene Ontology annotations
Aspect: molecular function
Evidence codes: IEA electronic annotation

Genes annotated directly: enables, IEA (4):
htr1e.L, htr1e.S, htr1f.L, htr1f.S

GO term: Gi/o-coupled serotonin receptor activity
Combining with serotonin and transmitting the signal across the membrane by activation of the Gi/o subunit of an associated cytoplasmic heterotrimeric G protein complex. The Gi/o subunit subsequently inhibits adenylate cyclase and results in a decrease in cyclic AMP (cAMP) levels.
Identifier: GO:0001586
Synonyms: 5-HT1 receptor activity; serotonin receptor activity, coupled via Gi/o
Parent terms: is a G protein-coupled serotonin receptor activity
